GO0006910 phagocytosis recognition
Mus musculus, miEAA, miRWalk GO mature

microRNAs (4):
- mmu-miR-124-3p
- mmu-miR-127-3p
- mmu-miR-9-5p
- mmu-miR-181a-5p
